regulation of protein localization to mitotic spindle pole body
Saccharomyces cerevisiae S288C, Gene Ontology annotations

Any process that modulates the frequency, rate or extent of protein localization to mitotic spindle pole body.

Identifier: GO:1902542
Synonyms: regulation of protein localisation to mitotic spindle pole body
Parent terms: is a regulation of protein localization to spindle pole body
Regulates: regulates protein localization to mitotic spindle pole body
Child terms with annotated genes: negative regulation of protein localization to mitotic spindle pole body (1)
Aspect: biological process
Evidence codes: IGI genetic interaction; IMP mutant phenotype

Genes annotated directly (2):
- CDC5 (polo kinase CDC5): involved in, IGI with TEM1 (has input CDC15) PMID:21937712
- TEM1 (Ras family GTPase TEM1): involved in, IMP (has input CDC15) PMID:25658911

Further genes annotated to more specific terms (1):
- BUB2 (Bub2p)
